Organism: Homo sapiens
Source: Enrichr library HomoloGene
Set type: genes grouped by the oldest clade in which they have homologs
Resource: http://www.ncbi.nlm.nih.gov/homologene

Genes (2905):
A1BG, A3GALT2, AADACL2, AADACL3, AARD, ABCA10, ABCA13, ABCA6, ABCA7, ABCA9, ABCC11, ABHD16B, ABI3, ABO, AC010731.4, ACD, ACKR1, ACOT4, ACRV1, ACSM1, ACSM2A, ACTBL2, ACTL10, ACTL7A, ACTL7B,
ACTL8, ACTRT1, ACTRT3, ADAM18, ADAM2, ADAM20, ADAM29, ADAM30, ADAM7, ADAMDEC1, ADGRE2, ADGRE3, ADGRF1, ADGRF2P, ADGRF4, ADH7, ADIG, ADIRF, ADM2, ADM5, AFM, AGER, AGFG2, AHSA2P, AHSP,
AIF1, AJUBA, AKAP12, AKAP14, AKAP19, AKAP3, AKAP4, AKAP5, AKIP1, AKNA, AKNAD1, AKR1C3, ALKAL1, ALMS1, ALOX12B, ALOX15, ALPK2, ALPK3, ALYREF, AMELX, AMER3, AMH, AMTN, ANAPC15, ANGPTL6,
ANGPTL8, ANHX, ANKLE1, ANKRD23, ANKRD24, ANKRD26, ANKRD31, ANKRD35, ANKRD63, ANTXRL, AOC2, AP5B1, APCS, APH1B, APLN, APOA2, APOBEC1, APOBEC3A, APOBEC3B, APOBR, APOC2, APOC3, APOC4, APOF, APOL2,
APOL3, APOL5, APOL6, APRG1, AQP6, ARGFX, ARHGAP29, ARHGAP30, ARHGAP31, ARHGAP33, ARHGAP36, ARHGEF15, ARHGEF25, ARHGEF5, ARID3C, ARL13A, ARL6IP4, ARLN, ARMC12, ARMCX1, ARMCX2, ARMCX3, ARMCX4, ARMCX5, ARMCX6,
ARMH2, ARPC4-TTLL3, ARSH, ARTN, ARX, ASB17, ASCL3, ASGR1, ASGR2, ASIC2, ASIC3, ASIP, ASPG, ASPHD1, ASPRV1, ATF5, ATF7IP2, ATG9B, ATP1A4, ATP4A, ATP5MJ, ATP5MK, ATXN7L3B, AUNIP, AWAT1,
AWAT2, AZGP1, AZU1, B3GNT8, BAAT, BAD, BANF2, BASP1, BATF2, BBC3, BCL2L10, BCL2L12, BCL6B, BEAN1, BEX2, BEX3, BEX4, BEX5, BGLAP, BHLHA15, BHLHA9, BHMT2, BIN2, BIRC3, BIRC7,
BLOC1S3, BNIP5, BORCS6, BPIFA1, BPIFA2, BPIFA3, BPIFB1, BPIFB2, BPIFB6, BRME1, BSPH1, BST2, BTBD18, BTBD8, BTN2A2, BTNL2, BTNL9, C10orf120, C10orf62, C11orf24, C11orf42, C11ORF48, C11orf52, C11orf71, C11orf86,
C11orf91, C12orf42, C12orf43, C12orf60, C12orf71, C14orf132, C14orf180, C16orf54, C16orf78, C16orf82, C16orf86, C16orf90, C16orf95, C17orf100, C17orf107, C17orf78, C18orf32, C19orf18, C19orf38, C19orf44, C19orf53, C19orf81, C19orf84, C1orf105, C1orf115,
C1orf122, C1orf162, C1orf174, C1orf185, C1orf210, C1orf35, C1orf53, C1orf54, C1orf56, C1orf87, C20orf141, C20orf173, C20orf202, C21orf58, C22orf15, C22orf31, C2CD4B, C2CD4D, C2orf78, C2orf81, C3orf22, C3orf62, C4BPB, C4orf17, C4orf36,
C4orf46, C4orf51, C5AR2, C5orf46, C5orf52, C6orf141, C6orf15, C6orf47, C6orf52, C6orf58, C8orf33, C8orf58, C9orf152, C9orf40, C9orf43, C9orf50, CABS1, CABYR, CACNB1, CAGE1, CALCA, CALHM4, CALML5, CALML6, CALR3,
CALY, CAMK2N1, CAMP, CAMTA2, CAPN11, CAPS, CARD6, CASKIN1, CASP14, CASP16P, CASP4, CASP8AP2, CATSPER1, CATSPER2, CATSPER3, CATSPER4, CATSPERB, CATSPERD, CATSPERG, CATSPERH, CATSPERQ, CATSPERT, CATSPERZ, CAVIN3, CBLC,
CBLN3, CBR3, CBY3, CC2D2B, CCAR2, CCDC102B, CCDC107, CCDC116, CCDC142, CCDC154, CCDC158, CCDC159, CCDC169-SOHLH2, CCDC17, CCDC175, CCDC178, CCDC182, CCDC184, CCDC185, CCDC187, CCDC190, CCDC27, CCDC33, CCDC38, CCDC54,
CCDC7, CCDC70, CCDC73, CCDC78, CCDC8, CCER1, CCER2, CCIN, CCL1, CCL11, CCL14, CCL16, CCL17, CCL19, CCL2, CCL21, CCL22, CCL24, CCL25, CCL26, CCL27, CCL28, CCL3, CCL3L3, CCL7,
CCL8, CCNB3, CCNI2, CCNP, CCR1, CCR3, CCRL2, CCSER2, CCT6B, CCT8L2, CD101, CD14, CD160, CD163, CD164, CD177, CD19, CD1A, CD1B, CD1C, CD1D, CD1E, CD248, CD27, CD300A,
CD300C, CD300E, CD300LD, CD300LF, CD300LG, CD320, CD33, CD3G, CD46, CD48, CD55, CD58, CD59, CD5L, CD68, CD7, CD70, CD72, CD80, CD84, CD8A, CD8B, CD96, CD99, CD99L2,
CDC42BPG, CDC42EP5, CDCA2, CDKL3, CDKL4, CDKN1A, CDR1, CDRT4, CDSN, CDX1, CDX4, CEACAM1, CEACAM16, CEACAM18, CEACAM19, CELF1, CENPB, CENPC, CENPE, CENPT, CEP295, CEP68, CEP72, CES2, CES3,
CES4A, CES5A, CFAP126, CFAP141, CFAP20DC, CFAP97D1, CFHR2, CFHR3, CFHR5, CGREF1, CHCT1, CHGA, CHI3L2, CHMP1B, CHMP4A, CHST13, CHTOP, CIART, CIB4, CIC, CIMAP3, CIMIP2B, CIMIP4, CISD3, CITED4,
CIZ1, CKAP2L, CKLF, CLCA1, CLCA4, CLDN24, CLDND2, CLEC11A, CLEC12A, CLEC12B, CLEC14A, CLEC1A, CLEC1B, CLEC2A, CLEC2B, CLEC2D, CLEC2L, CLEC4A, CLEC4D, CLEC4F, CLEC4G, CLEC5A, CLEC6A, CLEC7A, CLEC9A,
CLIC6, CLMB, CLMN, CLNK, CLPSL2, CMA1, CMTM1, CMTM2, CNFN, CNOT12, CNPY1, CNTNAP3B, CNTROB, COA4, COIL, COL17A1, COL4A4, COL5A3, COPRS, CORO1B, CORT, COX14, COX6A2, COX6B2, COX7A1,
COX7B2, COX7C, COX8A, CPNE6, CPSF4L, CPT1C, CR1, CR2, CRACD, CRACDL, CRB2, CREBZF, CRISP1, CRISP3, CRNN, CRX, CRYBG2, CRYBG3, CSF1, CSF2, CSN2, CSN3, CSPG5, CST11, CST6,
CST8, CST9L, CSTF2T, CSTL1, CT55, CT83, CTCFL, CTF1, CTSG, CTU1, CTXN1, CUL7, CX3CL1, CXCL10, CXCL11, CXCL13, CXCL16, CXCL17, CXCL2, CXCL5, CXCL8, CXCL9, CXorf49, CXorf49B, CXorf66,
CYLC1, CYP11B2, CYP2B6, CYP2C19, CYP2C9, CYP2E1, CYP2F1, CYP2S1, CYP4F3, CYREN, CYSRT1, DACT3, DAND5, DAZAP1, DAZL, DBF4B, DCAF12L2, DCAF16, DCDC1, DCDC2C, DDI1, DDN, DDX53, DEFB103A, DEFB103B,
DEFB105A, DEFB105B, DEFB110, DEFB119, DEFB125, DEFB127, DEFB129, DEMA1, DEPP1, DERL3, DGAT2L6, DGKK, DHRS2, DIRAS3, DKK4, DKKL1, DLL3, DLX4, DMAC1, DMP1, DMRTB1, DMRTC2, DNAAF8, DNAJB7, DNAJB8,
DNAJC5G, DNASE1L2, DNMT3L, DNTTIP2, DOK7, DPPA2, DPPA5, DPRX, DPY19L2, DSC3, DSG1, DSG3, DUXA, DYDC2, DYNLL1, DZIP3, EBF4, ECSCR, EDDM3B, EFCAB13, EFCAB9, EFCC1, EFNA3, EFS, EHBP1L1,
EID1, EID2, ELANE, ELF4, ELL3, ELOB, ELOVL3, ELSPBP1, EMCN, EMD, ENAM, ENHO, ENTHD1, EPHX3, EPM2AIP1, EPN2, EPOP, EPPIN-WFDC6, EQTN, ERAS, ERFE, ERICH2, ERICH3, ERICH4, ERICH5,
ERICH6B, ERMAP, ERMN, ERVW-1, ESX1, ETV2, ETV3L, EVI2B, EXPH5, EXTL1, F2RL3, F8, FABP12, FABP9, FADS3, FAM110C, FAM111B, FAM133A, FAM133B, FAM170A, FAM170B, FAM174C, FAM180B, FAM186A, FAM186B,
FAM187B, FAM193B, FAM194C, FAM209B, FAM216A, FAM216B, FAM217A, FAM220A, FAM221B, FAM228A, FAM229A, FAM229B, FAM47A, FATE1, FBRS, FBRSL1, FBXO17, FBXO44, FBXW12, FCAMR, FCAR, FCER1A, FCER1G, FCGR1A, FCGR2B,
FCGR3A, FCGR3B, FCGRT, FCMR, FCRL1, FCRL2, FCRL4, FCRL5, FCRL6, FCRLA, FCRLB, FER1L5, FFAR1, FGF21, FGFBP1, FIGLA, FIGNL2, FIMP1, FIZ1, FLT3LG, FLYWCH1, FLYWCH2, FNDC1, FNDC8, FOLR2,
FOXD2, FOXD4, FOXH1, FOXI2, FOXR1, FOXR2, FPR2, FRAT1, FRAT2, FREM3, FREY1, FRG2, FRG2B, FRMD1, FRMPD2, FSCB, FSCN3, FSIP2, FXYD2, FXYD4, FXYD5, FXYD7, FYB2, G0S2, GABRE,
GABRQ, GAL, GALNTL5, GALP, GAPT, GARIN1A, GARIN1B, GARIN2, GARIN3, GARIN4, GARIN5A, GARIN5B, GAS2L2, GASK1A, GAST, GBP5, GCSAM, GCSAML, GDF1, GDF15, GFRA3, GFRA4, GFY, GGN, GHRH,
GHRL, GIMAP1, GIMAP2, GIMAP6, GIMAP7, GIP, GJC2, GJC3, GK2, GLB1L3, GLI1, GLI4, GLIPR1L2, GLT6D1, GLTPD2, GLYATL2, GLYATL3, GML, GNL3L, GNRH1, GNRH2, GNRHR, GON7, GOT1L1, GP2,
GP6, GPATCH4, GPATCH8, GPBAR1, GPC2, GPIHBP1, GPR135, GPR137, GPR152, GPR3, GPR31, GPR32, GPR50, GPR62, GPRASP1, GPRASP3, GPRC5D, GPRIN1, GPRIN2, GPRIN3, GPSM3, GPX6, GSDMB, GSDMC, GSDMD,
GSTA1, GSTA3, GSTA4, GSTM4, GSTT2, GSTT2B, GTSF1L, GUCA2A, GUCA2B, GZMB, H1-10, H1-3, H1-4, H1-5, H1-7, H1-8, H2AB1, H2AB2, H2AB3, H2AC1, H2AC11, H2AC12, H2AC14, H2AC15, H2AC16,
H2AC17, H2AC18, H2AC19, H2AC25, H2AC4, H2AC6, H2AC7, H2AC8, H2BC1, H2BC10, H2BC12, H2BC13, H2BC14, H2BC15, H2BC18, H2BC26, H2BC3, H2BC4, H2BC5, H2BC6, H2BC7, H2BW1, HAMP, HAP1, HASPIN,
HAVCR2, HBB, HBD, HBM, HBQ1, HCAR1, HCFC1R1, HCRT, HCRTR1, HCST, HEATR9, HEG1, HEMGN, HERC5, HEXIM2, HFE, HIPK4, HIRIP3, HJURP, HLA-DOA, HLA-DOB, HLA-DQA1, HLA-DRB5, HLA-F, HMGB4,
HMGN5, HNRNPA1L2, HNRNPC, HNRNPH2, HNRNPK, HNRNPM, HOATZ, HOMEZ, HP, HR, HRC, HRG, HRH4, HRK, HROB, HSBP1L1, HSF4, HSH2D, HSPA6, HSPB6, HSPB9, HTR3C, IAPP, IBSP, ICAM1,
ICAM2, ICAM3, ICAM4, ICE1, ICOS, IER2, IER3, IFI27L2, IFI44L, IFI6, IFIT2, IFIT3, IFITM1, IFNA16, IFNB1, IFNG, IFNK, IFNL1, IFNLR1, IFNW1, IFTAP, IGFBP6, IGFL1, IGFL3, IGIP,
IGSF22, IGSF23, IHO1, IL11, IL12A, IL13, IL15, IL15RA, IL17RB, IL17RE, IL18, IL18BP, IL19, IL1A, IL2, IL21, IL23A, IL24, IL25, IL26, IL27, IL27RA, IL2RA, IL2RB, IL31,
IL33, IL36A, IL36B, IL36G, IL36RN, IL37, IL38, IL3RA, IL4, IL40, IL4R, IL5, IL7, IL9, INAFM1, INAFM2, INCA1, INSL3, INSL5, INSL6, IQCC, IQCF1, IQCF2, IQCF3, IQCF5,
IQCF6, IQCN, IRGC, IRGM, IRGQ, IRX3, ISG15, ISG20, ITGAD, ITGAX, ITIH1, ITPRIPL1, IZUMO1, IZUMO2, IZUMO3, IZUMO4, JAML, JRK, JRKL, JSRP1, JTB, KANK3, KASH5, KBTBD6, KCNA7,
KCNE5, KCNG2, KCNK7, KCNN1, KCP, KCTD11, KDM4D, KDM6B, KHDC3L, KHNYN, KIAA1210, KIAA1614, KIAA1671, KIF26A, KIF2B, KIFC2, KIR2DL4, KIRREL2, KISS1, KLC3, KLF1, KLF14, KLF17, KLHL13, KLK1,
KLK10, KLK12, KLK13, KLK14, KLK15, KLK4, KLK5, KLK6, KLK7, KLK8, KLK9, KLKB1, KLRB1, KLRC1, KLRC2, KLRD1, KLRF1, KLRF2, KLRG1, KLRG2, KMT2B, KMT5C, KNCN, KNOP1, KNSTRN,
KPLCE, KPRP, KRABD2, KRABD3, KRABD5, KRCC1, KREMEN2, KRT1, KRT14, KRT16, KRT2, KRT25, KRT26, KRT28, KRT31, KRT32, KRT33A, KRT34, KRT36, KRT38, KRT39, KRT40, KRT72, KRT73, KRT74,
KRT76, KRT78, KRT81, KRT82, KRT83, KRT85, KRT86, KRTAP1-1, KRTAP10-9, KRTAP11-1, KRTAP13-1, KRTAP13-2, KRTAP15-1, KRTAP16-1, KRTAP2-3, KRTAP2-4, KRTAP24-1, KRTAP25-1, KRTAP26-1, KRTAP27-1, KRTAP29-1, KRTAP3-1, KRTAP3-3, KRTAP4-1, KRTAP4-6,
KRTAP7-1, KRTAP9-2, KRTDAP, LAD1, LAIR1, LALBA, LARGE2, LAT, LAX1, LBP, LBX2, LCN1, LCN10, LCN12, LCN2, LCN6, LCN8, LCN9, LCNL1, LCOR, LDHAL6B, LDHC, LDLRAD2, LDOC1, LEAP2,
LEFTY2, LEMD1, LENEP, LGALS14, LGALS7, LGALS7B, LGI4, LIAT1, LILRA5, LILRB2, LILRB3, LILRB5, LIME1, LINC02915, LINC03040, LINGO4, LIPI, LIPJ, LIPN, LKAAEAR1, LMAN1L, LMNTD1, LMNTD2, LNP1, LOC100129361,
LOC100129520, LOC100130301, LOC100130520, LOC100287477, LOC100506127, LOC100506944, LOC100653515, LOC100862671, LOC100996693, LOC101927685, LOC101927853, LOC101928108, LOC101928220, LOC101928761, LOC101928917, LOC101929355, LOC101929469, LOC101929818, LOC102723407, LOC102723532, LOC102723545, LOC102723572, LOC102723722, LOC102723808, LOC102723903,
LOC102723955, LOC102724073, LOC102724334, LOC102724536, LOC152586, LOC388849, LOC648044, LOC728026, LOC728392, LOC728637, LOC729458, LOC730159, LPIN3, LPO, LRCOL1, LRRC25, LRRC3C, LRRC56, LRRC63, LRRC66, LRTM3, LSMEM2, LTB, LTBR, LTF,
LUZP4, LY6D, LY6G5B, LY6G5C, LY6G6C, LY6G6D, LY6G6F, LY6H, LY6K, LY9, LY96, LYG1, LYLDT1, LYNX1, LYPD4, LYPD5, LYPD8, LYZL4, LYZL6, MACF1, MAF, MAGEA10, MAGEB1, MAGEB10, MAGEB16,
MAGEB17, MAGEB18, MAGEB2, MAGEB3, MAGEB4, MAGEB5, MAGED1, MAGED2, MAGED4, MAGED4B, MAGEE2, MAGEF1, MAGEH1, MAGEL2, MAGIX, MAJIN, MAMLD1, MAMSTR, MANBAL, MAP1B, MAP1S, MAP4, MAP6D1, MAP7D3, MARCHF1,
MARCHF10, MARCKS, MARCKSL1, MAVS, MBD1, MBD3L1, MBD3L2, MBD3L3, MBD3L4, MBD3L5, MBD4, MBD6, MCCD1, MCEMP1, MCF2L2, MDC1, MEFV, MEIS3, MEPE, MESP1, MESP2, MGARP, MGP, MIA3, MICAL2,
MICB, MIIP, MIS18BP1, MIXL1, MKI67, MKRN3, MLIP, MLLT11, MLN, MMP12, MMP26, MNMIP1, MOBP, MORC1, MORC4, MORF4L2, MPC1L, MPIG6B, MR1, MRAP, MRFAP1, MRGPRD, MRGPRF, MRGPRG, MRGPRX2,
MRNIP, MRO, MROH2A, MROH5, MROH6, MROH7, MROH9, MRPL33, MRPL34, MS4A1, MS4A10, MS4A13, MS4A14, MS4A15, MS4A2, MS4A3, MS4A4A, MS4A5, MS4A6A, MS4A7, MS4A8, MSANTD3-TMEFF1, MT-ND4L, MT-ND6, MTCH1,
MTCP1, MTNAP1, MTUS1, MUC13, MUC15, MUC2, MUC20, MUC21, MUC6, MUC7, MUCL3, MYBPHL, MYH14, MYH15, MYH8, MYL5, MYL6B, MYOM1, MYPOP, MYZAP, MZF1, NACAD, NAF1, NANOG, NANOGNB,
NANOS2, NAP1L2, NAP1L3, NAP1L5, NAPSA, NBPF4, NBPF6, NCAN, NCCRP1, NCMAP, NCR1, NCR2, NCR3, NDN, NDUFAF8, NDUFC1, NDUFV3, NEBL, NECTIN2, NEFM, NES, NIBAN3, NICOL1, NIPSNAP3B, NKAP,
NKG7, NLRP1, NLRP10, NLRP12, NLRP13, NLRP14, NLRP2, NLRP5, NLRP6, NLRP8, NLRP9, NMB, NME9, NMNAT3, NMS, NNAT, NOBOX, NOL3, NOLC1, NOTCH4, NOTO, NOXO1, NPAP1, NPB, NPFF,
NPPA, NPPB, NREP, NRK, NRN1L, NRSN2, NRTN, NT5C, NTN3, NTN5, NTSR2, NUCLEOLIN, NUDT11, NUPR1, NUTM1, NUTM2A, NUTM2B, NXF2, NXF2B, NXF3, NXPH4, NYNRIN, OAS1, OAS2, OAS3,
OAZ3, OBP2B, OCEL1, ODAD1, ODAD2P1, ODAM, ODAPH, ODF1, ODF4, OLR1, ONECUT3, OOEP, OPALIN, OR10A3, OR10A4, OR10A5, OR10A6, OR10AD1, OR10AG1, OR10C1, OR10G2, OR10G3, OR10G9, OR10H1, OR10H2,
OR10H3, OR10H4, OR10J1, OR10J3, OR10J5, OR10K1, OR10K2, OR10P1, OR10Q1, OR10S1, OR10T2, OR10V1, OR10W1, OR10X1, OR10Z1, OR11A1, OR11G2, OR11H1, OR11H12, OR11H2, OR11H4, OR12D3, OR13A1, OR13C2, OR13C3,
OR13C8, OR13D1, OR13F1, OR13G1, OR13J1, OR14A16, OR14I1, OR1A1, OR1B1, OR1C1, OR1D2, OR1D5, OR1E1, OR1E2, OR1F1, OR1I1, OR1J1, OR1J2, OR1J4, OR1K1, OR1L1, OR1L3, OR1L6, OR1L8, OR1M1,
OR1N1, OR1N2, OR1Q1, OR1S1, OR2A1, OR2A12, OR2A14, OR2A2, OR2A25, OR2A4, OR2A42, OR2A5, OR2A7, OR2AE1, OR2AG1, OR2AG2, OR2AP1, OR2AT4, OR2B11, OR2B3, OR2B6, OR2C3, OR2D3, OR2G2, OR2G3,
OR2G6, OR2H1, OR2J2, OR2J3, OR2K2, OR2L13, OR2L2, OR2M2, OR2M3, OR2M4, OR2M5, OR2S2, OR2T1, OR2T11, OR2T12, OR2T2, OR2T27, OR2T29, OR2T33, OR2T35, OR2T4, OR2T5, OR2T6, OR2T8, OR2V1,
OR2V2, OR2W1, OR2W3, OR2Z1, OR3A1, OR3A2, OR3A3, OR4A15, OR4A16, OR4A47, OR4A5, OR4B1, OR4C11, OR4C12, OR4C13, OR4C15, OR4C16, OR4C3, OR4C45, OR4C46, OR4C6, OR4D1, OR4D10, OR4D11, OR4D2,
OR4D5, OR4D6, OR4D9, OR4E2, OR4F15, OR4F16, OR4F17, OR4F21, OR4F29, OR4F3, OR4F4, OR4F5, OR4F6, OR4K1, OR4K13, OR4K14, OR4K15, OR4K2, OR4K5, OR4L1, OR4N2, OR4N4, OR4N5, OR4P4, OR4Q3,
OR4S1, OR4X1, OR4X2, OR51A4, OR51A7, OR51B2, OR51B4, OR51B5, OR51B6, OR51E1, OR51F1, OR51F2, OR51G1, OR51G2, OR51I1, OR51I2, OR51L1, OR51M1, OR51S1, OR51T1, OR51V1, OR52A1, OR52A5, OR52B4, OR52B6,
OR52D1, OR52E2, OR52E4, OR52E6, OR52E8, OR52H1, OR52J3, OR52K1, OR52K2, OR52L1, OR52M1, OR52N1, OR52N2, OR52N5, OR52W1, OR56A1, OR56A3, OR56A4, OR56A5, OR56B1, OR56B4, OR5A1, OR5AC2, OR5AK2, OR5AN1,
OR5B12, OR5B17, OR5B2, OR5B21, OR5B3, OR5C1, OR5D14, OR5D16, OR5D18, OR5H1, OR5H2, OR5K1, OR5K3, OR5K4, OR5L1, OR5L2, OR5M1, OR5M11, OR5M3, OR5M8, OR5M9, OR5P2, OR5P3, OR5T1, OR5T2,
OR5W2, OR6A2, OR6B2, OR6C1, OR6C3, OR6C4, OR6C6, OR6C65, OR6C68, OR6C70, OR6C74, OR6C76, OR6F1, OR6K2, OR6K3, OR6K6, OR6M1, OR6Q1, OR6S1, OR6V1, OR6Y1, OR7A10, OR7A17, OR7A5, OR7C1,
OR7C2, OR7D2, OR7D4, OR7E24, OR7G1, OR7G2, OR7G3, OR8A1, OR8B12, OR8B2, OR8B3, OR8B4, OR8B8, OR8D2, OR8G1, OR8G2P, OR8H1, OR8I2, OR8J3, OR8K1, OR8K3, OR8K5, OR8S1, OR8U1, OR8U3,
OR9A2, OR9A4, OR9G1, OR9G4, OR9I1, OR9K2, OR9Q1, OR9Q2, ORM1, OSCAR, OSM, OTUD5, OTUD6A, OVGP1, OXCT2, OXER1, OXLD1, PABPC1L2A, PABPC4L, PABPC5, PABPN1L, PADI4, PADI6, PAEP, PALM2AKAP2,
PALM3, PAPOLB, PARM1, PARP15, PASD1, PASK, PATE1, PATE2, PATE3, PATL2, PAXX, PBXIP1, PCBP1, PCDHA10, PCDHA13, PCDHA3, PCDHA5, PCDHB1, PCDHB10, PCDHB14, PCDHB15, PCDHB16, PCDHB4, PCDHB5, PCDHB6,
PCDHB7, PCDHB8, PCDHGA10, PCDHGA11, PCDHGA12, PCDHGA3, PCDHGA4, PCDHGA5, PCDHGA6, PCDHGA7, PCDHGA8, PCDHGA9, PCDHGB2, PCDHGB4, PCDHGB5, PCDHGB6, PCDHGB7, PCED1A, PCNX3, PCP2, PCSK1N, PDE4C, PDLIM3, PDPN, PDZD9,
PEAK3, PEG10, PEG3, PELP1, PET117, PF4, PFN1, PGAP6, PGBD1, PGBD2, PGBDF, PGCKA1, PHETA2, PI16, PI3, PILRA, PIMREG, PINX1, PIP, PIP5KL1, PJA1, PKD1L3, PKDREJ, PKIB, PKIG,
PLA2G2C, PLA2G2D, PLA2G2F, PLA2G4D, PLAAT3, PLAAT5, PLAC1, PLAC9, PLAUR, PLEKHA4, PLEKHA6, PLEKHG2, PLEKHG4B, PLEKHG6, PLEKHH3, PLEKHN1, PLET1, PLIN4, PLIN5, PLK5, PLSCR4, PLVAP, PNLIPRP2, PNMA1, PNMA5,
PNMA6A, PNMA8A, PNMA8B, PNPLA3, PNPLA5, PODNL1, POLD4, POLR1G, POM121L2, PON1, POU3F1, POU5F1, POU6F2, PPDPFL, PPM1N, PPP1R13L, PPP1R15A, PPP1R18, PPP1R1B, PPP1R26, PPP1R35, PPP1R3F, PPP3R2, PPRC1, PPY,
PRAM1, PRAME, PRAMEF7, PRAMEF8, PRAP1, PRDM9, PRG3, PRG4, PRICKLE4, PRKD2, PRM3, PRMT2IP, PRND, PRNP, PROB1, PROCA1, PROP1, PROSER3, PRPS1L1, PRR14, PRR14L, PRR15, PRR19, PRR22, PRR23A,
PRR29, PRR3, PRR30, PRR32, PRR35, PRR7, PRR9, PRRT1, PRRT2, PRRT3, PRRT4, PRSS21, PRSS33, PRSS37, PRSS41, PRSS42P, PRSS45P, PRSS46P, PRSS50, PRSS53, PRSS54, PRSS58, PRUNE2, PRX, PSAPL1,
PSD4, PSORS1C2, PSPN, PSRC1, PTCH2, PTCRA, PTGDR2, PTH2, PTMA, PTMS, PTPRCAP, PVR, PVRIG, PWWP3B, PXT1, QRFP, QRICH2, R3HCC1, R3HCC1L, RAB11FIP5, RAB39A, RAB42, RAB44, RABEP2, RAD51AP2,
RANBP2, RANBP3, RANBP6, RASGRP4, RAX2, RBAK, RBBP6, RBBP8NL, RBIS, RBM3, RBM4, RBM42, RBM44, RCAN1, REG3G, RELL2, REPIN1, RESF1, RESP18, RETN, RETNLB, REX1BD, RFLNA, RFX5, RFXAP,
RGL3, RHEX, RHOD, RHOXF1, RILP, RIMBP3, RIMBP3B, RIMBP3C, RIMKLA, RIN1, RINL, RIPPLY1, RIPPLY2, RLN2, RLN3, RNASE1, RNASE10, RNASE11, RNASE12, RNASE13, RNASE2, RNASE4, RNASE6, RNASE7, RNASEH2C,
RNF113A, RNF133, RNF135, RNF148, RNF183, RNF187, RNF39, ROM1, ROPN1, RP1, RP11-402G3.3, RP1L1, RP9, RPL10, RPL34, RPL36, RPL36A-HNRNPH2, RPL36AL, RPS4Y1, RPS4Y2, RPTN, RSPH6A, RSRC1, RTBDN, RTL1,
RTL10, RTL3, RTL4, RTL5, RTL6, RTL8C, RTL9, RTP1, RTP4, RTP5, RUSC1, RYR1, S100A12, S100A14, S100A2, S100A3, S100A5, S100A7, S100A8, S100G, S100PBP, SAA2-SAA4, SACK1C, SAFB2, SAMD1,
SAMD15, SAMD7, SAP25, SAPCD1, SBSN, SCAF1, SCAND1, SCGB1A1, SCGB1D2, SCGB2A2, SCGB3A2, SCIMP, SCML1, SCN10A, SCN11A, SCN7A, SCP2D1, SDR9C7, SEBOX, SEC14L3, SEC14L6, SELENOV, SELPLG, SENP3, SEPTIN1,
SEPTIN14, SERBP1, SERF1A, SERF1B, SERF2, SERPINA11, SERPINA3, SERPINA4, SERPINA5, SERPINA6, SERPINA7, SERPINB13, SERPINB7, SERPINB8, SERPINB9, SERPIND1, SERTAD3, SETD1A, SETD1B, SETSIP, SF1, SF3A2, SGO2, SH2B1, SH2D2A,
SH2D3A, SH2D6, SH2D7, SHCBP1L, SHISA5, SHROOM1, SI, SIGLEC14, SIGLEC5, SIGLEC8, SIGLECL1, SIMC1, SIRAL2, SIRPB1, SIRPB2, SIT1, SIX5, SKOR2, SLAMF6, SLAMF7, SLAMF8, SLAMF9, SLC10A5, SLC14A1, SLC15A3,
SLC16A11, SLC17A1, SLC17A2, SLC17A3, SLC17A4, SLC22A1, SLC22A10, SLC22A11, SLC22A12, SLC22A14, SLC22A24, SLC22A8, SLC22A9, SLC25A41, SLC27A3, SLC27A5, SLC28A1, SLC2A4, SLC2A4RG, SLC35G6, SLC38A5, SLC39A4, SLC39A5, SLC41A3, SLC4A9,
SLC51B, SLC5A4, SLC6A16, SLC7A13, SLC9C1, SLC9C2, SLCO1B3, SLCO6A1, SLFN11, SLFN12, SLFN14, SLFN5, SLFNL1, SLITRK2, SLPI, SLURP1, SMAGP, SMCO2, SMIM11, SMIM17, SMIM2, SMIM23, SMIM24, SMIM3, SMIM43,
SMIM5, SMLR1, SMPD5, SMTNL1, SNAI1, SNRNP27, SNRNP70, SNRPB, SNRPC, SNRPE, SNURF, SNX32, SOFU1, SOHLH1, SON, SOWAHA, SOWAHD, SOX15, SP100, SP110, SP140, SPACA3, SPACA4, SPACA5, SPACA5B,
SPACA7, SPACDR, SPAG11B, SPAG4, SPAG8, SPATA19, SPATA21, SPATA24, SPATA25, SPATA3, SPATA31A1, SPATA31A3, SPATA31A5, SPATA31A6, SPATA31A7, SPATA31D1, SPATA31D3, SPATA31D4, SPATA31E1, SPATA31F1, SPATA31G1, SPATA31H1, SPATA32, SPATA33, SPATA45,
SPATA46, SPATA6L, SPATA9, SPATC1, SPATC1L, SPDYE4, SPEM1, SPEM2, SPEN, SPESP1, SPIN2A, SPIN2B, SPIN3, SPIN4, SPINDOC, SPINK1, SPINK2, SPINK4, SPINK7, SPINK8, SPINK9, SPINT4, SPMAP2, SPMAP2L, SPMIP10,
SPMIP3, SPMIP5, SPMIP9, SPN, SPOCD1, SPP1, SPP2, SPPL2C, SPRED3, SPRN, SPRR3, SPSB2, SPTA1, SPZ1, SRARP, SRCAP, SRGN, SRRM1, SRRM2, SRRM5, SRSF11, SRY, SSC5D, SSMEM1, SSX4,
SSX4B, STAG3, STARD9, STBD1, STMND1, STRA13, SUN3, SUN5, SUSD3, SVBP, SVIP, SWSAP1, SYCE1, SYCE1L, SYNE4, SYNGR4, SYT5, TAAR6, TAAR8, TAAR9, TAC3, TAF1D, TAF7L, TAF9B, TAFA5,
TARM1, TAS1R2, TAS2R1, TAS2R10, TAS2R16, TAS2R3, TAS2R38, TAS2R39, TAS2R4, TAS2R42, TAS2R46, TAS2R5, TAS2R60, TAS2R7, TAS2R8, TASOR2, TBC1D10B, TBC1D21, TBX21, TBX6, TCAF1, TCEAL1, TCEAL4, TCEAL5, TCEAL7,
TCEAL8, TCEAL9, TCF23, TCF24, TCF7, TCHHL1, TCL1A, TCL1B, TCN1, TCOF1, TCP11X2, TEAD2, TEKTIP1, TENT5B, TEX101, TEX13A, TEX15, TEX19, TEX22, TEX28, TEX29, TEX35, TEX38, TEX44, TEX55,
TEX56P, TFF1, TFF2, TGFB1I1, TGFBR3L, TGIF2LX, TGM7, THAP10, THAP6, THAP8, THEM5, THPO, THRSP, TICAM1, TICAM2, TIFAB, TIGD1, TIGD4, TIGD7, TIGIT, TIMP1, TINF2, TKTL1, TLCD2, TLE2,
TLE6, TLL2, TLR10, TMA7, TMC4, TMC8, TMCO2, TMCO5A, TMEM102, TMEM106A, TMEM109, TMEM126B, TMEM139, TMEM154, TMEM176A, TMEM176B, TMEM179B, TMEM190, TMEM200B, TMEM202, TMEM207, TMEM210, TMEM217, TMEM219, TMEM221,
TMEM225, TMEM225B, TMEM239, TMEM247, TMEM253, TMEM270, TMEM273, TMEM278, TMEM40, TMEM42, TMEM45A, TMEM52, TMEM59L, TMEM86B, TMEM89, TMEM91, TMEM92, TMEM95, TMIE, TMIGD2, TMPRSS11A, TMPRSS11F, TMT1B, TNFRSF10A, TNFRSF12A,
TNFRSF17, TNFSF14, TNFSF18, TNFSF4, TNFSF9, TNK1, TNP2, TOMM20L, TOMM6, TOR1AIP1, TOR1AIP2, TP53I13, TP53TG5, TPD52L3, TPM2, TPSAB1, TPSB2, TRAM1L1, TRAPPC6A, TRDN, TREM1, TREML1, TREML2, TREX1, TRH,
TRIM10, TRIM11, TRIM15, TRIM17, TRIM21, TRIM22, TRIM26, TRIM31, TRIM38, TRIM4, TRIM40, TRIM43, TRIM43B, TRIM49, TRIM49C, TRIM5, TRIM52, TRIM56, TRIM6, TRIM6-TRIM34, TRIM60, TRIM64C, TRIM68, TRIM77, TRIML1,
TRIML2, TRNP1, TRO, TROAP, TRPC5OS, TRPV5, TSACC, TSC22D3, TSC22D4, TSGA10IP, TSGA13, TSKS, TSLIG3C, TSLP, TSPAN16, TSPO2, TSPYL1, TSPYL2, TSPYL4, TSPYL5, TTC31, TTC34, TTC6, TTF1, TTLL10,
TTLL6, TTLL8, TUBAL3, TULP2, TUSC1, TXNDC2, TYROBP, UBA7, UBD, UBE2L6, UBE2NL, UBL4B, UBQLN3, UBQLNL, UCN, UCN2, UCP1, UFSP1, UGT1A6, UGT3A1, ULBP3, UNC5CL, UPK2, UQCC3, UQCC4,
UQCC5, UQCR11, URGCP, USP2, USP26, USP50, USP9Y, UTS2, VAMP5, VASP, VCAN, VEGFB, VENTX, VGF, VMA21, VN1R1, VN1R2, VN1R4, VPREB1, VPS37C, VSIG4, VSTM1, WBP11, WBP2NL, WDR87,
WFDC1, WFDC11, WFDC13, WFDC2, WFDC3, WFDC5, WFDC8, WFDC9, WIPF3, WNK1, WNK3, WTIP, XBP1, XCL1, XG, XIRP1, XIRP2, YAF2, YBX2, YLPM1, YY2, ZACN, ZAN, ZBED10P, ZBED11,
ZBED2, ZBED3, ZBED5, ZBED8, ZBED8L, ZBP1, ZBTB32, ZBTB4, ZBTB42, ZBTB47, ZBTB7B, ZC3H12D, ZC3H18, ZC3H8, ZC3HAV1L, ZCCHC12, ZCCHC17, ZCCHC18, ZCCHC3, ZCWPW1, ZCWPW2, ZDBF2, ZDHHC19, ZFP1, ZFP14,
ZFP28, ZFP3, ZFP30, ZFP37, ZFP41, ZFP42, ZFP57, ZFP62, ZFP69, ZFP69B, ZFP82, ZFP90, ZFP92, ZFR2, ZFTA, ZG16B, ZGLP1, ZIC5, ZIM2, ZKSCAN1, ZKSCAN2, ZKSCAN4, ZKSCAN5, ZKSCAN8, ZMAT1,
ZMYM5, ZMYM6, ZNF10, ZNF112, ZNF114, ZNF12, ZNF132, ZNF133, ZNF134, ZNF135, ZNF140, ZNF146, ZNF154, ZNF157, ZNF165, ZNF169, ZNF17, ZNF174, ZNF175, ZNF177, ZNF18, ZNF180, ZNF181, ZNF182, ZNF184,
ZNF185, ZNF19, ZNF197, ZNF2, ZNF200, ZNF202, ZNF205, ZNF211, ZNF212, ZNF213, ZNF214, ZNF215, ZNF22, ZNF227, ZNF229, ZNF23, ZNF234, ZNF235, ZNF239, ZNF24, ZNF248, ZNF25, ZNF250, ZNF256, ZNF26,
ZNF260, ZNF263, ZNF264, ZNF268, ZNF274, ZNF275, ZNF280A, ZNF280B, ZNF280C, ZNF282, ZNF283, ZNF286A, ZNF287, ZNF296, ZNF3, ZNF300, ZNF304, ZNF311, ZNF316, ZNF317, ZNF318, ZNF322, ZNF324, ZNF329, ZNF331,
ZNF333, ZNF33A, ZNF345, ZNF35, ZNF350, ZNF354A, ZNF354B, ZNF354C, ZNF358, ZNF382, ZNF394, ZNF396, ZNF397, ZNF398, ZNF404, ZNF41, ZNF414, ZNF415, ZNF416, ZNF419, ZNF420, ZNF428, ZNF436, ZNF444, ZNF445,
ZNF446, ZNF449, ZNF45, ZNF454, ZNF461, ZNF467, ZNF468, ZNF469, ZNF470, ZNF473, ZNF48, ZNF480, ZNF483, ZNF484, ZNF485, ZNF488, ZNF496, ZNF500, ZNF502, ZNF514, ZNF517, ZNF524, ZNF526, ZNF527, ZNF529,
ZNF541, ZNF544, ZNF548, ZNF549, ZNF550, ZNF551, ZNF554, ZNF555, ZNF556, ZNF558, ZNF564, ZNF565, ZNF566, ZNF567, ZNF572, ZNF573, ZNF575, ZNF576, ZNF577, ZNF579, ZNF580, ZNF582, ZNF583, ZNF584, ZNF596,
ZNF597, ZNF599, ZNF605, ZNF606, ZNF607, ZNF613, ZNF614, ZNF615, ZNF616, ZNF619, ZNF620, ZNF621, ZNF623, ZNF629, ZNF630, ZNF638, ZNF641, ZNF648, ZNF658, ZNF660, ZNF664-FAM101A, ZNF664, ZNF667, ZNF671, ZNF672, ZNF674,
ZNF677, ZNF678, ZNF683, ZNF684, ZNF688, ZNF689, ZNF691, ZNF696, ZNF697, ZNF699, ZNF7, ZNF70, ZNF705B, ZNF705D, ZNF709, ZNF713, ZNF74, ZNF746, ZNF747, ZNF75A, ZNF75D, ZNF764, ZNF768, ZNF77, ZNF771,
ZNF772, ZNF774, ZNF775, ZNF780B, ZNF783, ZNF784, ZNF785, ZNF786, ZNF787, ZNF789, ZNF79, ZNF790, ZNF791, ZNF792, ZNF793, ZNF8, ZNF805, ZNF81, ZNF814, ZNF829, ZNF831, ZNF835, ZNF837, ZNF839, ZNF84,
ZNF846, ZNF852, ZNF862, ZNF875, ZNF879, ZNF891, ZNF99, ZNRF4, ZSCAN1, ZSCAN10, ZSCAN12, ZSCAN16, ZSCAN18, ZSCAN2, ZSCAN20, ZSCAN21, ZSCAN22, ZSCAN23, ZSCAN25, ZSCAN26, ZSCAN29, ZSCAN30, ZSCAN31, ZSCAN4, ZSCAN5B,
ZWINT, ZXDB, ZYG11A, ZYX

Gene list: Boreoeutheria: Placental Mammals
